SMARCA5 (SNF2 related chromatin remodeling ATPase 5) (part 2 of 2)
Homo sapiens, GTRD 20.06

Method: at least one ChIP-seq meta-cluster of the factor in the promoter, -1000 to +100 bp from the transcription start site

Bound genes, continued:
NUDT8, EFCAB7, TRAPPC3, IQANK1, VWA2, C17orf58, AL445490.1, ENSG00000256950, HCG27, AL356756.1, BROX, OSBP2, ZFYVE9, WSCD2, PRSS12, TMPRSS11E, TGFA, RGL1, ENSG00000258184, SVIL-AS1, XXYLT1-AS2, PSEN1, LINC02024, ADARB1, OMA1,
EPS15-AS1, CSF1, ZER1, TXNDC11, ACHE, PCLAF, GALM, SHF, MITD1, CKAP2, ENSG00000230185, LGALS12, WDR20, TDRKH, IFI35, MROH6, IDH2, HSPA12A, AC242426.3, ENSG00000271853, ICMT, GPC5-AS1, ENSG00000229332, CHAMP1, CDK20,
CDC42BPG, KMT2E, PLEKHH3, DYRK4, RHBDD3, MELK, TXNRD1, INHBA, PRSS53, AC009812.1, ENSG00000230124, ENSG00000279886, PRSS35, GSN, PRPF3, ENSG00000267314, ZNF687, MIR762HG, TUBGCP3, BEND6, TOMM40L, CNOT1, PSMF1, ENSG00000227790, CHRNA4,
SLC39A13, B3GNT8, TRIM21, RASGRF1, MMEL1, MIR1-1HG, APP, LOC124906712, PCNT, TOMM20L, E2F1, GEMIN5, LRRFIP1, AL591222.1, ENSG00000215440, HECTD4, NUMA1, LLPH, RPSAP31, MBOAT7, NDUFC2, CISD3, DEFB121, LMBR1, RAPH1,
LSR, MFGE8, KLF7, SRRM2, AL133396.2, CHMP6, MIR4258, AC104521.1, GPATCH4, CCDC144CP, PRKAB2, CYP4V2, TULP4, RFXANK, PPP1R42, RNF207, TCEA2, MIR132, LINC00951, C17orf75, KIAA1191, DDX18, ENSG00000224629, ENSG00000188459, B4GALT4,
IGHV1-3, STK11IP, FBN3, NRIP1, ARL6IP5, ENSG00000256646, ANPEP, AC242426.2, GTPBP6, IGFL4, AC099681.2, AC008735.1, DHX30, SORCS2, RBBP6, FRRS1, ZGPAT, CFAP46, STAG1, IDH3A, PTPRK, TUBA1A, C1orf116, SAR1B, KATNAL2,
MRPL44, KANK2, SCAANT1, GPAT4, FZD1, ARHGAP42, FKBP4, PIK3R3, ZW10, MUCL1, TTC33, TAF5, MTX1, AC008608.2, ENSG00000255513, PLEKHG4, ENSG00000204709, AC015726.1, P4HB, NUDT19, RN7SL172P, LHX9, ENSG00000272172, HDAC7, UBE2G1,
SH3D19, LINC01569, MIR193BHG, TRGV2, GOLPH3L, KSR1, SLC10A3, UBC, TEFM, TCF7, TM2D1, AC010761.5, OGT, PSEN2, DIAPH2, PRKCSH, UCP2, PSMA3-AS1, RASGEF1C, ENSG00000279663, ZNF610, REXO5, HAX1, LMX1B-DT, GLIPR1L2,
SART3, ENSG00000261514, C2CD2, LINC01558, SPATS2, CPNE5, ENSG00000232059, SENP3, RNU5A-1, POLD3, CLPB, ENSG00000270269, LINGO1, CTSS, PSMC5, HMG20B, TSPAN10, PDLIM1, COPA, PTEN, ZBTB38, SGPL1, STK17A, PPDPFL, MCUB,
ZNF236, NUDCD1, ITFG1, EFHD1, EIF2B5, GCFC2, MIR17HG, ENSG00000249539, PARM1, LYN, USP46, SUGT1, CDC42SE1, LOC124904411, TRMT1, HBS1L, AC009831.1, MAEL, CNTN3, CKAP2-DT, ORC1, PIGV, SFT2D3, ERI2, RINT1,
SLC25A5, AQP1, LARGE1, CCDC83, MRGPRX3, IGHMBP2, AC008667.3, IKZF1, ENSG00000255280, C1orf167, CFAP157, POLR2C, RAB34, EDF1, TAOK3, AMOTL2, RAB11FIP4, TTC28-AS1, AC004069.1, RHOG, UQCC5, ZNF616, CHMP1A, ENSG00000259474, ANXA9,
TFCP2L1, UNC79, SLC2A4RG, LINC01354, FAM107B, SIRT5, ENSG00000229715, RAF1, PDXK, APP-DT, MBD1, ZNF592, ENSG00000280303, MIR5188, JAGN1, SLC2A11, SUPT4H1, ZNF277, MPRIP, ZC3H6, MRPL30, SMARCC2, AL034548.1, ENSG00000260411, NFE2L2,
APOO, GLUD1P2, PTBP2, PSMC2, SNORA17A, URB2, ZDHHC24, PPP1R26-AS1, WIZ, CACNA2D4, SEMA3F, TRGV4, ENSG00000270729, TBC1D30, CDAN1, ENSG00000162840, C9orf40, DCAF1, AGO1, LINC02029, SLC25A23, KCTD18, LRRC59, HCFC2, ZBTB34,
MIR5696, NAPG, TPM4, HSPA4L, URGCP, RNF135, AL122023.1, NME9, ENSG00000267385, PRRC2C, CHML, DOP1B, ANKRD16, ADAM22, SPG21, ENSG00000283485, MT-TR, MSLNL, LTBP2, TNRC18, TMEM41A, ADHFE1, RNF10, NDRG1, SMCO4,
LRP6, RNU6-925P, RPS29, MUS81, ENSG00000259380, RPP14, MED6, PDRG1, CSMD2, NCOA1, CCPG1, CYSTM1, BAG5, ENSG00000257489, CACNG2, ENSG00000272662, DAB2, EPN2-AS1, THBS3, AL139099.2, NFE2, ENSG00000254699, RNF144A, METTL2B, STX18,
SEPTIN9, IMPACT, RAB22A, DENND3-AS1, CPA2, CTDSP2, WDR83, HERC4, TRIM65, COL4A5, TENT5C, LAMTOR5-AS1, SCAI, ENSG00000233246, VPS45, SFT2D1, AC126177.8, ACKR3, FZD5, G3BP2, SNRNP25, ENSG00000273249, SLC25A45, BORCS8, PRKAR1A,
KCNH1, NOL11, FBXW9, DNAJB4, GPN3, COX16, ENSG00000270876, GRIN3A, GNPDA1, PRAM1, TECPR2, SYT3, TRAJ46, CCDC74B, ZNF398, AC051619.7, APBB1, MCRIP2, WDR19, ASTILCS, DIP2B, MTCO3P12, FMN1, MARVELD1, KCNMA1,
CIC, CEP104, LDLR, CTPS1, DDX59, TBC1D14, AC015726.2, RN7SL525P, ANP32A, PMEPA1, FANCI, TMEM222, ENSG00000235944, AUTS2, RIT1, SCAMP4, AL138767.2, ZNF664, PHOSPHO1, SKIDA1, COPS5, ENSG00000280890, FER, WIPI2, NUP107,
CYFIP2, ADAM10, GPR137, TRIB2, AC006483.2, CRB2, KDM2B, PNP, ENSG00000262879, AMFR, ARHGEF26-AS1, ARHGAP23, DENND4C, EPHA5, NSL1, NARS2, HEPACAM2, ENSG00000278868, LOC730098, AL360268.1, BTBD1, PXYLP1, SYT12, PLIN3, ANAPC15,
MAN2A2, ENSG00000250264, PCAT7, ENSG00000276784, KCTD11, AF129408.1, CCDC180, PTPN2, STPG1, SPAST, PSKH1, RNH1, ENSG00000259637, PRMT5-DT, ZNF185, DYNC1LI2-DT, ENSG00000279369, OSGIN2, TIMMDC1, KCNN4, AL137001.1, GTF3C3, LINC03009, MIR759, CCDC162P,
ZNF329, FAM241B, ENSG00000254271, BRD3, FAM219B, BCHE, ZFAND2A, PAOX, CCDC175, ENSG00000226968, ATL2, TAP2, OVOS2P, ADAP2, DHRS7, HIPK3, NABP2, APRT, LCMT2, MPHOSPH10, CCNJ, PDZD2, EXD3, KIAA1549, ZNF706,
EWSR1, ENSG00000237980, RHBG, TMEM64, ACTN3, AC013731.1, RPH3A, CNOT6L, TTYH2, QTMAN, ECHS1, PPEF1, PGPEP1, RAPGEF3, LINC01963, RABEP2, LINC02953, IL6ST-DT, FAM174C, OSBPL10, RBM39, TRAM2-AS1, VSTM2L, PAQR3, ENSG00000273179,
LOC101929566, EPM2A-DT, TSFM, LMX1B, STAU1, HK1, API5, MIR3613, LOC124900275, PPA1, HMGB1, AC129492.2, TNPO3, NME7, KRT15, HNRNPF, AATBC, VPS37C, STUB1, ZFYVE16, PRAC2, SNORA17B, HOOK3, ARAP2, RCC1L,
TCF25, GAA, GPR179, PCDHB8, SOCS7, LOC101928893, SLC25A20, BRAP, LOC101926964, PLA2G7, SCAND1, GBA1, TMEM263, TMEM179B, FBXW8, ACVR1, BCL7B, POR, ENSG00000250573, ZNF18, SDC1, LARGE-AS1, AC118553.1, BCL9, NOL9,
QDPR, SLC9A4, EGLN1, LINC02870, CPT2, SPATA20, BRICD5, SIRT3, THOC3, CCDC144A, NAPEPLD, GABARAPL1, VPS41, HTR6, LOC124900240, CD53, HSD17B14, NPHP4, CELSR3, ELAVL1, CA8, ZNF710, BIN1, UBE3D, EDEM1,
SLC2A8, FKBP8, STXBP5, KANTR, TTC21B, PRKAA1, ING1, LCN8, NBAS, PARD3, SSC5D, TTC6, FBXO24, SH3PXD2B, KIAA1217, MAPK9, LRIG2, FILIP1L, POLR2F-AS1, UBB, CLK2, EIF3M, CD81, TFR2, CDA,
FXYD7, POM121C, ALOXE3, LINC01399, AP4E1, LAMC3, ZNF511-PRAP1, GRAMD1A, IVNS1ABP, LINC01849, PIERCE2, RPL37A, PHIP, ENSG00000256500, PLPP6, TTYH3, SNRPC, CPNE8, BRD9P1, DCDC1, MCU, INPP5E, TIAL1, AL353708.3, C1RL,
CORO1A, N4BP2, ENSG00000260285, SRP19, PNRC1, ENSG00000279583, RSAD1, NACC1, LRRC37A3, CHLSN, VDAC2, CMTM3, VAMP2, GABBR2, NCAPH2, STAP2, NEMF, AL449266.1, CIPC, GMEB1, ENSG00000203709, SFXN5, UBE2J2, GALNT9, TAF1C,
ENSG00000231544, GPNMB, FAM193B, ARID1A, GOSR1, ZNF524, TMSB15B, APBA1, FHIP2A, PRXL2C, CCDC92, ADGRB3, YTHDF1, MAP4K4, DNMT3A, P3H4, ZSWIM6, CAPZB, LOC105370532, RBM33, ZNF783, POLR1G, GOLM1, LINC02453, MSRA,
MTF1, KLHL9, TM4SF19-AS1, ENSG00000257956, A2M-AS1, RIMS1, ENSG00000249057, SLC66A3, SBNO1, ENSG00000258446, LINC01547, SLC3A2, CCDC85A, DRD3, PATZ1, ENSG00000233730, XKR6, ENSG00000183308, TEX38, DOCK6, DNAJC12, ATOSA, COG3, MIR99AHG, MTF2,
TUBAP10, NHSL1, AC040914.1, FCHO2, ZBTB39, GCNT2, AC026691.1, AC087749.2, RASAL1, NREPP1, NME4, CRK, SPTLC3, ASAP3, ARF1, PSPC1, GSTA4, Z99758.1, ZNRF1, FBH1, HLCS, AP001453.2, DLG1, TUBG1, PPFIA2-AS2,
PTPDC1, NLRX1, AC004825.2, ZRANB2-DT, TOGARAM1, PDCL2P2, TESMIN, SAFB, RAP1B, ENSG00000257359, GALNT12, CASC11, ZNHIT2, AC093620.1, AC009309.1, ENSG00000260213, TACC2, RGS9BP, RABL6, DNAJB1, COASY, ACP3, VPS9D1, LINC01398, BAIAP2-DT,
RARG, CDK1, ARRDC1, B3GALT6, ENSG00000230216, TSR1, SLCO5A1-AS1, RN7SKP130, FBXL13, PCDHB10, CCDC112, AL359710.1, RIPOR2, PKIG, DPP4, ENSG00000272282, SLC26A6, RHEB, IDH1, HDAC5, MBTPS1, PDGFB, ADI1, AARS2, RNF103,
CIRBP, MTA3, CYP4F11, PPRC1, ANG, ENSG00000259347, ENSG00000255136, EPS8, SLC37A4, CEACAM7, NFU1, PMPCB, CD163L1, HGFAC, MIR4659B, NYAP1, COPG2, MZF1, ZNF609, FAM184A, KAT5, CORO2B, MKRN3, TDO2, QARS1,
BCL7A, INKA2, REXO4, ENSG00000279063, PIERCE1, ENSG00000111850, ENSG00000250740, CHIT1, AP001063.1, FBXO21, CD164, PCDH15, MIR7849, SLX4, SPIN1, KLRG1, GRIP2, SETD1A, MYO19, MIR4664, GALNT2, ANKHD1, MRPS30-DT, ENSG00000250984, ENSG00000269026,
EPN1, OPA3, CFAP74, KLK10, METTL14, STX16-NPEPL1, MIX23, RAB40C, AC145285.3, NIPSNAP1, P2RY6, TATDN3, GARIN5A, HOMER2, SMIM12, GEMIN6, SNX18, TIMM21, DRC8, KPNA5, INTS6-AS1, TMEM259, MEGF9, C12orf56, ALG6,
SEPTIN2, GHR, B4GALNT1, MTERF2, ENSG00000248528, KLLN, SLC35A3, SEPTIN5, UBE2S, LOC100420385, TEF, CEP120, EML3, ENSG00000280177, BTG2-DT, LOC100419685, AC005972.3, DGAT1, ACOT13, TICAM1, AL627171.1, MED14, VWA7, PSTK, PELP1,
MUC7, DNAJC2, YJU2, ARRB1, DSE, NRF1, RUVBL1, ENSG00000250910, EFNA3, SBNO2, ABT1, ENSG00000273297, COG1, BRD7, NFKBIL1, SEMA7A, ENSG00000259522, CDK17, NARF, HNRNPDL, TRMT10C, PDGFRB, FOXD1, ENSG00000272086, FAM13A,
AC009061.1, ENSG00000278236, AC008601.1, TMOD1, SYPL1, AL023881.1, ENSG00000283263, TM9SF3, NATD1, ESAM, MREG, MAPT, TMEM117, ARMH3, KANSL1, U2AF2, AL663074.1, PHC1, ORC6, FZD8, FECH, PALMD, LOC100129607, CCSAP, CPNE9,
SCAF8, ANKRD33BP1, KLF2, ZBTB21, FAM157A, GNPDA2, PRICKLE1, P4HA2, UQCRB, PFN4, ELOVL7, TSLIG3B, TNFRSF1B, PCNX1, LRRD1, PRDX5, ING5, NDUFS7, AC017100.1, TSPEAR, SAMD11, MIR4512, ARHGAP1, GFER, CCL27,
FHDC1, ENSG00000240875, AC087289.2, FLII, RPS10-NUDT3, ADAP1, AL357936.1, GOT2, RNA5SP440, RABEP1, TRPM7, AC010654.1, NDST3, S100A13, GUSBP2, CCZ1, FP565171.1, FBXL17, ENSG00000236352, KCNC4, CTNNB1, SETD2, ZBED11, NTAN1, ANKRD28,
ENSG00000283553, IFT46, FCGRT, AL109976.1, AC104123.1, GLI1, DRC4, SLC35E2B, RPL5P24, SNORD54, MARCHF10, ENSG00000267228, VIM, LRRC37A6P, NSFL1C, ELK4, EGLN2, NT5DC4, EPS8L1, PFAS, KIF1A, ZDHHC2, PSMD11, ENSG00000258999, BTBD3,
FBXO16, VMAC, NKRF, SNORD34, LOX, TAF4, EAPP, WDR31, ENSG00000243501, BZW1-AS1, JAK3, PHACTR4, AL354919.2, NBN, HMGA2, TUBB1, TRIM41, MORF4L2, NT5DC2, CDC37, CCER1, ZNF362, DEPDC4, AC090826.2, ENSG00000272762,
DOCK7-DT, TMEM248, SLC25A5-AS1, AC016738.1, PARP3, AC009509.2, DNAJC25, URGCP-MRPS24, ABCC13, ACACA, JADE1, SLC1A6, L3HYPDH, SPAG4, PPP1CA, BZW1, ENSG00000224786, AL136114.1, ENSG00000279613, MIR567, AC118344.1, ENSG00000181741, COPZ1, ANKRD13B, ENSG00000228044,
MIR3181, RNU6-1270P, SH3RF2, TPH2, SMKR1, SLC35D4, CLTC, DUSP10, DNAJC11, SDHAP2, GPX4, RPS3A, PSMD3, CBR3-AS1, GTF3C6, FBXL18, TRIM33, ATP5MC2, SORBS1, RITA1, SNORD71, ANAPC5, GMFG, ENSG00000250629, PNRC2,
PBLD, NARF-AS2, PRPSAP1, ENSG00000158482, GRSF1, RPL6P13, BEGAIN, SLX9, ZNF395, DMAC2L, MIR212, SNRPE, HOXC10, CCDC57, CDK8P1, RASL11A, TRGJP, RCN2, DTL, SAFB2, SLC39A1, DCXR-DT, DYNC1LI2, AC006960.3, DESI2,
RPS17, BSDC1, ENSG00000261717, EXOSC8, PRSS23, SOWAHC, AC009127.1, ULK4, MAP2K2, AL031848.2, VPS4A, DGCR2, COL1A1, NETO1, YEATS2, ATPAF2, MEX3B, RABGEF1, BOLA3, GDF11, AL139099.4, AC074389.3, AKR7A2, ZNF280D, ANP32B,
TNKS2-DT, ENSG00000257135, PARP1, ABCD3, AL161785.2, SNRPD2, POLE, CCDC159, CNST, LYPLAL1-DT, DOK4, LMTK2, ARHGEF1, DNAJC8, RDH11, MED4, ENSG00000279123, SF3A2, GAS5, NUS1, ORC5, ATG14, FIBP, ZBTB37, NQO2-AS1,
TIMM10, HTT-AS, PLXNA2, ENSG00000231728, BX284668.6, REEP5, TAF6L, FAM111B, GLYATL1-AS1, WFDC3, ACER3, LINC00937, RNU6-847P, OCRL, LOC124901582, TSPEAR-AS1, FOXJ3, IRF2-DT, TARS2, MTERF4, TLE5, RPS10, STX2, ATP5F1D, SLC13A3,
EEF2, ENSG00000238279, ZNF346, ADNP, NR1D2, CLTB, NECTIN2, ENSG00000270299, RN7SL736P, EPHX2, CTNNA1, GOLGA5, DNAJC18, ZFP1, CDRT15P3, ZNF668, CENPS, RANBP9, SLC25A6, LEO1, MECOM, TMEM150A, HSPA5-DT, RAB2B, CDHR3,
SSBP2, LINC01145, NORAD, NUP54, CHD9, LOC105372295, TESC, ENSG00000250666, TIGD2, SCAF11, SCLY, ENSG00000225506, RN7SL2, LYST, ARMC1, HDLBP, PVRIG, PVT1, FANCL, MRPL51, ENSG00000268107, FRG1HP, TPRKBP1, TOR1AIP2, SH2D5,
GARNL3, WDR83OS, FRMD6, HIST2H2AA4, ARRDC3-AS1, RDH13, EML2, FERMT3, NR4A1, ANKRD46, DNAJB9, SH3BP1, CDCA4, IP6K2, TLL2, LINC01116, IL2RB, RMND5B, TIPARP, SYK, FBXO43, SNHG32, REXO1, RIMBP3, IFI6,
GPT, ANP32E, NLGN1, SLC4A5, TGFBRAP1, RNA5S12, SPINT1, PRKCE, PCNX3, DOCK8, TDRKH-AS1, MNAT1, RN7SL346P, ENSG00000232504, ENSG00000277035, CPSF2, MYL6, NR1H2, MGC16275, ENSG00000267140, SLC35B1, ENSG00000264488, AURKA, PIK3CA, SEPTIN1,
RPL10A, KCNQ4, PIGL, USP4, NDUFAB1, NOS3, ZNF546, AC002310.4, TTLL12, CHIC1, CEBPD, SNORA13, ARHGEF38, NCAPH, LIMK2, SMAD2, BTG2, AL109614.1, IL6ST, ZRANB2, PDE11A, H2AZ2-DT, PMPCA, RNF220, LINC02199,
SLC16A7, ELOVL4, ENSG00000275406, MKNK2, TMEM229B, DIPK2A, APOBEC3G, SCAF4, SORBS3, ENSG00000276087, ANKRD36B, ZNF496, LINC02118, MZT2A, TPRA1, TMEM121, RIPOR1, MBD5, C3, INO80D, PLA2G10P1, POP7, MCM9, TMED7, POGK,
ENSG00000279742, NOP10, ENSG00000275106, ZNF829, LIPT2-AS1, WDR38, FBXL5, ENSG00000272865, MGAT1, ENSG00000267986, BCL3, ENSG00000226386, ENSG00000279877, DTYMK, UBE2O, MBD6, SCP2, C4orf46, AL136131.2, LETM1, FLVCR1, ENSG00000266929, DNAJC17, GDPGP1, STXBP5L,
WARS1, MCEE, ZDHHC18, ENSG00000256825, TRGV7, RHPN1-AS1, CYLD, ENSG00000272410, ENSG00000228327, CORO1C, BCL6, CLSTN3, KIFC3, ZMYM2, IL12A-AS1, COBLL1, TTC36-AS1, BTBD6, SLC18B1, OSR2, TFEC, TLE4, DHX15, LRRC37B, NLE1,
LONRF2, LST1, LINC02139, ENSG00000261606, PTGES2, LOC124903629, TP73, ENSG00000231160, AC068790.9, AC005546.1, ARLN, MAN1A2, AC092171.4, THSD4, LUC7L2, MRPL21, SPACA9, RAB5A, STK32B, MLEC, RWDD3-DT, ASAP2, LOC124903031, GSPT1, TLK2,
TP53INP2, SNORA44, DHX8, RPL21P95, CEP162, ARHGEF12, CHIC2, C17orf67, ENSG00000250222, KLF16, NDUFB1, AKIRIN1, PRSS27, SNX17, ENSG00000253320, SH2D4A, C1orf105, CCDC71, TP53I11, NXF1, ENSG00000119660, AP3M2, TFEB, LURAP1L-AS1, AHNAK2,
NEDD4L, ZNF837, ADRM1, WASL, TAMM41, DDX52, SET, AC005606.2, AC093865.1, TEX261, METTL14-DT, ITGB3BP, SPTAN1, ECSIT, RETREG2, SERPINI1, ZYX, TMEM108, SRSF7, DYNLRB1, ENSG00000260669, TPI1P2, RNU5B-1, AL138760.1, UBTF,
NDUFS4, MEGF8, C14orf93, SNHG5, RNU6-2, SUV39H2, ENSG00000279306, NDRG3, UFD1-AS1, EEA1, CCR10, LGALS1, LINC00473, ITPKA, ENSG00000230138, AOC2, GALNT10, ANKH, TATDN2, RPSAP54, ENSG00000253390, GDPD1, WDR25, COL19A1, TMEM138,
SLC9A1, CDK5RAP1, GFPT2, GPR160, PKP3, DTD1, ENSG00000227383, FTSJ3, FCMR, VASP, PIAS4, SRP54, AC103724.3, STK10, RBM6, UGCG, PPP1R26, TRAJ47, RNU6-9, SH2B1, RNU7-124P, JUND, MAPK1IP1L, DHX16, RET,
CNPPD1, AC103925.1, WDR47, GNA15-DT, LOC100129135, ZFP64, H6PD, ACP6, MAP4K2, APC2, STRADB, GBA1LP, ENSG00000254791, CITED2, TMC8, PRAME-AS, AC110285.6, IGSF5, CBLL1, ACOT7, SPSB1, SPATS2L, LONP1, OSBPL6, ENSG00000215790,
FHAD1, ICMT-DT, CALB2, NAF1, RNA5SP160, SP1, RNY1, SLC9A6, CREG2, C22orf39, GLTP, KISS1R, PIK3R2, GTF2F1, HOMER1, NSUN4, MRPS31, SELE, PRRT3, PPWD1, OTUD1, CC2D1A, KPNB1, TMEM183A, TRIM3,
PPP1R13L, SEPTIN7P8, FOSL2, ENSG00000275693, CBFB, ENSG00000218125, IL4I1, ORC2, SOS2, ZNF551, IRX3, PRTFDC1, ITGA9-AS1, MYO1C, H4C8, SCYL1, KLF6, ITGB3, ENSG00000203804, FLCN, ARK2N, ENSG00000255517, MSH3, CCND1, ZBED3-AS1,
ZCCHC24, COMTD1, ENSG00000177738, PRSS51, AIFM3, PAM16, ATF6-DT, PDE4A, F2, EPHA5-AS1, RAI1, TMEM44, ENSG00000115239, RND2, AAAS, TSLIG3C, H3P42, WNT7B, FKBP7, KRABD3, TRAV41, MDP1, ENSG00000223503, SRF, FSTL3,
CARHSP1, SMAD4, DUSP2, AC018521.2, ENSG00000283332, TRAF6, PTGS2, TFB1M, ERCC4, LINC01960, ENSG00000188365, ENSG00000239544, GSTO2, FARS2-AS1, SUN2, RBM33-DT, SCNN1G, AC005332.4, ANKRD9, GPR199P, EXOSC3, TFAM, ENSG00000225969, EBAG9, TCF3,
C1QL4, OR52P2P, TBC1D24, KATNAL1, GGCTP1, ENSG00000250656, CDC45, IBA57-DT, FAM227B, ZNF213, FSCN1, TEX53, NFKBIE, ATP5MC1, PSMD14-DT, RANBP17, ZNF821, BICD2, COL16A1, RPS26, SLC25A1, LGI4, ITGB5, ZMIZ2, WDR45B,
AL596087.3, CLOCK, TP53I3, RFX2, HSPG2, MIR3190, LASP1, SLFN5, SNORD45C, NCOA4, ODR4, LINC00240, GSK3A, SF3A3, ENSG00000280440, BTNL8, VPS37B, FBRS, MTDH, FRG1, LOC105371083, FARP1, TAF5L, MAP4K5, RPL4,
AL118558.3, SNX20, CTU2, IER3IP1, ENSG00000255139, ENSG00000253660, ENSG00000271495, NIPA1, UBFD1, ENTPD3-AS1, NDEL1, RUFY2, AL158152.2, ENSG00000254134, DIDO1, METTL15, CHD3, RNU6-563P, MATN1, CYB561A3, NKX3-1, SNORD15A, PFDN1, EEF1E1, RNF145,
SLC12A4, MARCHF4, HDDC3, SLC5A1, FAR1, PRCC, MIR3188, ENSG00000234233, HINT3, VPS53, EI24, CAV1, CTAGE13P, AL365436.2, NDUFAF5, EXOC1, PLAGL2, DPP8, MTPN, UPF1, AFF4, ENSG00000223935, ME2, ENSG00000270982, ENSG00000267594,
SBF2-AS1, TREX1, ENSG00000278013, RN7SL3, LOC388282, TUBGCP2, PACS2, KDM7A, VTI1A, SMIM5, USP3, RMDN1, TERF2, WNT5A-AS1, RPL26, PLXNB3, DCUN1D2, AC099811.5, ZNF207, AC245014.1, SETX, LINC01409, NDN, STARD10, RNA5SP437,
ZNF709, FGD4, SEMA4C, MTURN, PDGFA, UCKL1, NOTCH1, CLCN7, E2F8, ENSG00000257221, PPP1R7, TSACC, TOP3B, PACRG, ENSG00000279539, ENSG00000229582, KAT6A, PIGU, DNM2, LRPAP1, LYPLA1, POFUT1, AKAP1-DT, BCKDK, LARP7,
RAB27A, ENSG00000240524, LINC00575, ENSG00000264057, PCBP4, NUDCD3, DCP1A, AP001107.5, RPL39, BRF1, GPLD1, VAMP1, NCAPD2, IGHV1-18, RWDD3, EIF4H, DIPK1A, TAF1D, WDR45, ENSG00000228274, ENSG00000257808, DOCK10, ZNF443, MIR6782, AC007834.1,
CTNNA1-AS1, KAT14, CHKA, IMPA1, AC011352.3, AL031432.3, KLHDC9, ENSG00000234261, AC011374.1, BMPR1B, AIFM1, VDAC1, FRA10AC1, WDR1, CARD11, RN7SL223P, STMP1, RRBP1, SLC26A11, NSG2, ARID4A, CYTH3, SGSM2, TSEN15, KPTN,
TST, ARHGAP5, GNB5, AP001160.2, DUT, UBE2E2, RND3, SCMH1, STK4-DT, TOB2, SWSAP1, ENSG00000218018, UQCRC1, ADAT3, PRAC1, CHCHD10, AC005828.4, KMT2B, PLEKHG1, RBM34, BCAR3, CEBPA-DT, KLHL17, DPYSL2, USP7,
JKAMP, ODC1, ZNF200, TINF2, MPST, ATXN7, AP3S2, DEGS1, ENSG00000228798, ZNF276, H1-9P, LRP10, SP8, TMEM161A, ZNF252P, ITGAL, COA8, SPICE1, KRT18P35, CHST10, ITFG2-AS1, GGA2, TMED1, SRPK2, DKFZP434A062,
ECE1, FAR2-AS1, CHD7, INO80B-WBP1, POLR2J, CCNJL, DOCK4, ATR, MIF4GD-DT, PRKCD, ENSG00000250771, SLC38A4-AS1, PRKRIP1, MIR1238, LOC100505942, EBF4, EPHB6, CBX3, PLIN5, PLCD3, HTR5A, FBXL3, ODAD4, NDUFA6-DT, USP39,
IFRD1, MT-ND4, ENSG00000230021, ENSG00000273270, ANKRD55-AS1, GABRB3, CBLB, FKBP10, SMARCB1, PTPRU, RNF38, MIR153-1, CDH24, PAK4, ENSG00000280198, SEC16A, ENSG00000198106, AGRN, ZNF385A, LOC102723324, ITLN2, LOC101927708, RASGEF1B, DYNLRB2, PI4K2A,
DAB1, STAP1, EDNRA, CEP135, PPFIA1, KCNQ5, LOC105369908, ENSG00000258881, DACT1, EXOC6, ARL5A, ZNF865, TOMM6, SLC38A9, LOC124902629, RELB, DDX42, DSEL-AS1, CBFA2T3, ZNF319, SLC33A2, ENOPH1, DCLRE1B, POLG-DT, CPT1C,
PNKD, DRC10, INTS11, NEURL4, GLE1, FAM53A, LRP8, FAM53B, ENSG00000227959, ENSG00000256943, ISL1, ENSG00000250299, COPRS, UBE2Q2P1, MELTF-AS1, AL161772.1, ENSG00000280367, ZNF843, SNX10, SPACA5, CYC1, OPTN, AC090150.2, BIVM, TMC7,
ENSG00000272916, XTBD1, DNPEP, PPP1R37, IPO5, ENSG00000273472, NPTX1, RGP1, ENSG00000225511, HERC5, B4GAT1-DT, TEDC1, FAM171A1, NRXN2, LHX6, CNOT2, GNPTAB, CARS2, DTX4, ENSG00000229421, METTL5, PPIF, ENSG00000259424, AC008438.2, PLEKHJ1,
FASN, AKR1A1, YAF2, TAF10, SPECC1, UTP3, SERGEF, ENSG00000258658, FOCAD-AS1, AC074050.2, AC005387.2, ENSG00000237438, MPC2, SYNM, GPR156, SCFD1, MPHOSPH9, PITX1, RASAL2, NCKAP1L, AP001267.2, TYROBP, TMCC1-DT, ROM1, HCP5,
DGKE, GMPS, LIMA1, METAP1, CCND3, RBFA, HMGN1, PTCH1, AL355001.2, AF213884.3, LINC02268, ANKRD54, FOXA3, CCDC194, STPG3-AS1, KCTD14, PKD2, AC020891.1, OS9, PCDHGA10, ENSG00000266302, NAA35, TKT, PDCD6, ENSG00000279472,
RF02164, MICAL3, ITGB2, MYO7A, UBE2J1, SURF4, KCTD21-AS1, LNPEP, TRIM54, BZW2, ATP6V0A1, ABHD12, ERCC1, ENSG00000226239, TAF13, ARF5, TMED7-TICAM2, ANKRD6, ENSG00000267484, DPY19L1, FERMT1, BLNK, SARAF, SVIP, HNRNPU,
ENSG00000251317, KCNG3, EPC1-AS1, TSSC4, SMCHD1, AZIN1, OGFRL1, ENSG00000249860, HIGD2B, TSC22D4, RERG, ULK2, MYL6B-AS1, TSPAN8, MAP3K4-AS1, EXOSC6, UBXN6, AGFG1, MARK4, FAM169A, PIDD1, CNGB1, SPRED1, SLAIN1, HAUS7,
PHYH, LINC03052, STAG1-DT, ZNF24, ELL, ZNF639, PYGO2, AC093496.1, EGLN3, TMEM132D-AS1, ENSG00000255073, C19orf38, HNRNPL, SHARPIN, LMO4, KISS1, ASPHD2, OSBPL8, SLC38A10, AC006058.3, CROT, ARHGEF7, RNF146, ASIC1, ENSG00000279160,
SMAD1-AS2, INO80B, FLJ13224, GNB2, PPIL4, WNT2B, MCOLN1, KANSL1-AS1, GALK2, SNORD33, LOC392266, PINK1, AC073896.4, ADGRL1, P2RX5, MIDEAS-AS1, MEF2C, SCN8A, SLC39A11, ELAVL2, SMYD4, RN7SL36P, LPXN, AL161668.1, PLD3,
ETS2, TAP1, CTBP1-DT, JOSD1, NOP56, MUC1, SLC2A1, ZNF568, WDR13, LOC124904917, TPGS1, RICTOR, PLAC1, AL513314.1, CBLN2, DRAP1, FRY, NFIC, SRCIN1, STXBP5-AS1, ENSG00000172014, ARHGAP22, RBL1, LPCAT4, LARP1B,
ISL1-DT, PIAS3, ARMH4, BBS12, ATMIN, LINC02356, PLD6, BBC3, LENG9, NCAPD3, ATP13A4, TRAV13-2, NUBP2, MIR4500HG, INTS15, DENND6B, ROCK1, ZZEF1, PARL, FAM78A, ATN1, C8orf82, SMURF1, GAS7, DCAF17,
ENSG00000268858, ENSG00000214347, BCAN-AS2, REPS1, RBIS, PPP2R2C, PDCD7, RIC1, CWC15, AC098614.1, GCLM, AL355803.1, AC142472.1, LPAR1, RABGAP1, SOD1, GNAI2, CAB39, MIR152, FAR2P2, LAPTM5, BTBD7, HSD11B1L, TMEM80, BLCAP,
LTBP4, DGKD, CTDSP1, ITGA4, SPATA17, AC239800.2, AC116366.1, ENSG00000228404, ENSG00000231102, KTN1, SNORA74C-1, COPB2, MARS2, ISG20L2, CYB5R3, MDGA1, ENSG00000277072, GNAS, RNA5SP118, PAK6-AS1, ENSG00000245322, TACO1, RFTN1, TAS1R1, AP001160.3,
SNTG1, NET1, KDM1A, SOCS3-DT, AURKAIP1, ATP6V1G2-DDX39B, SLC9A5, NOSIP, AAR2, ZNF786, AC074286.1, TMEM201, MYDGF, KMT5C, PITPNC1, PODXL, PACRG-AS1, NEMP2, AC107375.1, HMOX2, VPS72, PITHD1, MIR4300HG, TBK1, FABP5P3,
DUS1L, NUCB1, FRS3, RPL27, RPS8, HEXIM1, TOX4, CDK14, LAMA1, FAM225A, YWHAG, RGS6, SRPK1, WDR73, MTREX, NADK, EEIG2, AL049794.2, ANKRD35, FSIP2, MYOM3, COX20, RARS1, PITPNM3, DNAI1,
AL645924.1, ITPR1, RPL30, KDM2A, ENSG00000267264, AC114730.1, ENSG00000253633, C2CD5, LINC01600, CTSZ, HAGHL, GMIP, SSR4P1, MAP10, FOXN3, LOC102723838, FRG1FP, MDS2, ENSG00000264187, IL17D, NOP16, C9orf72, WDFY3, CD36, MRPS31P5,
STAT6, ALKBH5, HDAC11, KLHDC2, STOX1, ESRP1, MKI67, BCL11B, SHFL, FOXD3, ROGDI, PPP2CB, PSMB3, DNAI4, STARD4-AS1, GRAMD4, H3C9P, LOC100288637, LMF1, PHLDA2, ACTR3B, WEE2-AS1, SQLE-DT, GPS2, ZFX-AS1,
TNS2-AS1, WASH3P, KLRC1, STK17B, SOX6, TRIP4, SUGCT, PIEZO1, ELP5, CSNK1G2, IGSF10, AC021016.3, DGKZ, TIGD1, ENSG00000249189, AC107294.1, TUBB4B, ENSG00000203441, PAICS, GPATCH2, PIK3CB, SLC12A9, ACVR2A, GGACT, LOC115308161,
FRMD8, FAM114A2, PHRF1, CROCCP2, ARHGEF17, ENSG00000271443, RNA5SP117, ENSG00000226038, NFAT5, SMASR, ENSG00000257191, TMEM38B, RASGRP3, SCN2A, SHCBP1, EFNA1, ZSCAN25, CD55, TGIF2, LINC01132, VPS13C, EGR3, AL589739.1, PGBD2, BTN2A2,
AKAP11, LYAR, ENSG00000263809, SARS2, SNORD52, NCKIPSD, XRCC1, CYBA, SLC4A2, ENSG00000268804, ACTA2, ZFP91, MCF2L2, SIGIRR, LINC02777, CDYL, SYMPK, PDCD5, FOXS1, AL691432.2, ENSG00000224505, ENSG00000254732, PLEKHM1P1, MBTPS2, MIPEPP3,
PSMD9, MAP7D1, AC051619.8, INTS5, LRRC34P2, STIM2, RNU1-8P, CTDNEP1, IL21R, FCER2, ARPC3, ZC3H8, DHFR, ENSG00000220347, ITGA8, AL353732.1, ENSG00000124593, ASNSD1, AC016229.2, TNK2, ENSG00000279264, AC091271.1, FCHSD2, TMEM50B, ATCAY,
MAP1LC3B, TRMT112, PCYT1A, MARCHF11, ARID4B, ENSG00000258915, PACSIN3, LUCAT1, FAM89B, CARHSP1-DT, LEMD3, PABPC1, HNRNPH3, PSMA2, MZB1, TRIM35, USP15, EPG5, AL161785.3, RAP1GAP, ZNF451, AC005479.2, ENSG00000251427, ARHGAP27, PPP1R3E,
SMPD4, ZNF182, TMBIM1, YPEL5, ENSG00000268061, AC140725.1, MDM2, ENSG00000248121, MS4A12, CTHRC1, CUEDC1, SEPTIN10, TLE1, ARID2, PLEKHA1, EHF, SALL3, ZNF263, RNU6-1167P, SDAD1, AC015795.1, CDC37L1, DCXR, PPP1R3D, AUH,
POLR3K, ENSG00000120341, ISLR2, BHLHE40, SNORA64, VPS35L, TMEM167B, RNU2-17P, CCDC78, CXXC5, FXN, ENSG00000222448, TREX2, HMGXB4, HERPUD1, TMPRSS11F, GCLC, KRT8P44, ANKRD24, USF1, MAP2K4, TRAPPC9, SNORD32A, ECHDC2, ACTR3C,
KLHDC8A, SQSTM1, SH3BP5, DOK7, LOC729732, DPP9, SNX29P2, CDIPTOSP, PMVK, HPN-AS1, FBXO31, ZNF473-AS1, RABGGTA, RRP1B, REX1BD, CHSY1, LINC01972, LOC124900242, TBC1D31, SMIM13, NEUROD4, FITM2, MCMBP, AANAT, LTA4H,
TRIP11, TCHP, HEXIM2, AC092720.1, NDUFAF6, RAPGEF1, CFAP126, PITPNA, NDUFB7, IFI30, PABPC4, WDR89, PTK6, ZFAND6
